Organism: Homo sapiens
Source: Orphanet rare diseases and associated genes

Associated genes (1):
- AHCY (adenosylhomocysteinase): disease-causing germline mutation(s), PMID:16435181

Disease: S-adenosylhomocysteine hydrolase deficiency
A rare, multisystemic inherited metabolic disease characterized clinically, by a variable spectrum of severity, primarily comprised of psychomotor delay, myopathy and liver dysfunction. Most patients present in infancy, but the onset can be already in utero or in adult age. Hypermethioninemia is frequent, but often absent in infancy. Creatine kinase is elevated in most patients.
Identifier: ORPHA:88618
Parent terms: is a Multiple congenital anomalies/dysmorphic syndrome-intellectual disability; is a Disorder of methionine cycle and sulfur amino acid metabolism; is a Genetic multiple congenital anomalies/dysmorphic syndrome-intellectual disability
